nephronophthisis 1
Danio rerio, Alliance of Genome Resources disease annotations

A nephronophthisis that has material basis in homozygous or compound heterozygous mutation in or deletion of the NPHP1 gene on chromosome 2q13.

Identifier: DOID:0111112
Synonyms: juvenile nephronophthisis; juvenile nephronophthisis 1; Nephronophthisis, Familial Juvenile; NPH1; NPHP1; type 1 nephronophthisis
Parent terms: is a nephronophthisis
Evidence codes: IEA electronic annotation

Associated genes (1):
- nphp1 (nephronophthisis 1): implicated via orthology, IEA based on NPHP1 (Hsa), Nphp1 (Mmu)
